Organism: Caenorhabditis elegans
Source: Gene Ontology annotations
Aspect: biological process
Evidence codes: IBA biological aspect of ancestor; IDA direct assay; IEA electronic annotation

Genes annotated directly (5):
- ctl-2 (Peroxisomal catalase 1): involved in, IEA; IBA
- ctl-1 (Catalase-2): involved in, IEA; IBA
- prdx-2 (Peroxiredoxin prdx-2): involved in, IDA PMID:15099742; IBA
- ctl-3 (Catalase): involved in, IEA; IBA
- prdx-3 (putative peroxiredoxin prdx-3): involved in, IBA

GO term: hydrogen peroxide catabolic process
The chemical reactions and pathways resulting in the breakdown of hydrogen peroxide (H2O2).
Identifier: GO:0042744
Synonyms: H2O2 catabolic process; hydrogen peroxide breakdown; hydrogen peroxide catabolism; hydrogen peroxide degradation
Parent terms: is a catabolic process; is a hydrogen peroxide metabolic process
